limbal
Homo sapiens, Harmonizome dataset GeneRIF Biological Term Annotations

Set type: biological term
Association: gene-biological term associations from literature-supported statements describing functions of genes
Measurement: association by literature curation

Genes (42):
- HIF1A (hypoxia inducible factor 1 subunit alpha)
- MUC5AC (mucin 5AC, oligomeric mucus/gel-forming)
- FOXO3 (forkhead box O3)
- IPO13 (importin 13)
- ABCB5 (ATP binding cassette subfamily B member 5)
- S100B (S100 calcium binding protein B)
- CEBPD (CCAAT enhancer binding protein delta)
- GJA1 (gap junction protein alpha 1)
- HSPA1A (heat shock protein family A (Hsp70) member 1A)
- S100A4 (S100 calcium binding protein A4)
- AQP1 (aquaporin 1 (Colton blood group))
- HSP90AA1 (heat shock protein 90 alpha family class A member 1)
- TP63 (tumor protein p63)
- ABCG2 (ATP binding cassette subfamily G member 2 (JR blood group))
- CEBPB (CCAAT enhancer binding protein beta)
- S100A8 (S100 calcium binding protein A8)
- IL1RN (interleukin 1 receptor antagonist)
- FGF7 (fibroblast growth factor 7)
- DEFB109A (defensin beta 109A (pseudogene))
- VEGFA (vascular endothelial growth factor A)
- FOXO1 (forkhead box O1)
- CXCL12 (C-X-C motif chemokine ligand 12)
- AKT2 (AKT serine/threonine kinase 2)
- MAPK14 (mitogen-activated protein kinase 14)
- CDH2 (cadherin 2)
- S100A9 (S100 calcium binding protein A9)
- GDNF (glial cell derived neurotrophic factor)
- HSPA8 (heat shock protein family A (Hsp70) member 8)
- LGR5 (leucine rich repeat containing G protein-coupled receptor 5)
- KRT15 (keratin 15)
- CXCR4 (C-X-C motif chemokine receptor 4)
- HSPD1 (heat shock protein family D (Hsp60) member 1)
- CLCNKB (chloride voltage-gated channel Kb)
- TERT (telomerase reverse transcriptase)
- FGF2 (fibroblast growth factor 2)
- KRT8 (keratin 8)
- STAT3 (signal transducer and activator of transcription 3)
- SERPINF1 (serpin family F member 1)
- CXCL10 (C-X-C motif chemokine ligand 10)
- NOTCH1 (notch receptor 1)
- CDKN2B (cyclin dependent kinase inhibitor 2B)
- CDKN1C (cyclin dependent kinase inhibitor 1C)
